Organism: Danio rerio
Source: Gene Ontology annotations
Aspect: biological process
Evidence codes: IMP mutant phenotype

Genes annotated directly (2):
- foxh1 (forkhead box H1): acts upstream of or within, IMP PMID:9007234
- tdgf1 (teratocarcinoma-derived growth factor 1): acts upstream of or within, IMP PMID:9007234

Further genes annotated to more specific terms (2):
- wnt11f2 (wnt 11, family member 2)
- rax (retina and anterior neural fold homeobox)

GO term: lens placode formation involved in camera-type eye formation
Establishment and formation of the optic placode, paired ectodermal placodes that become invaginated to form the embryonic lens vesicles.
Identifier: GO:0046619
Synonyms: optic placode formation in camera-type eye; optic placode formation involved in camera-style eye
Parent terms: is a lens placode formation; part of embryonic camera-type eye formation
Child terms with annotated genes: eye field cell fate commitment involved in camera-type eye formation (2)
